YPEL4
Homo sapiens, miEAA, NPInter mature

microRNAs (30):
hsa-miR-1264, hsa-miR-1306-3p, hsa-miR-135b-5p, hsa-miR-143-3p, hsa-miR-146a-3p, hsa-miR-146b-3p, hsa-miR-146b-5p, hsa-miR-149-3p, hsa-miR-182-3p, hsa-miR-188-3p, hsa-miR-204-3p, hsa-miR-211-3p, hsa-miR-212-5p, hsa-miR-22-3p, hsa-miR-26b-3p, hsa-miR-296-3p, hsa-miR-320b, hsa-miR-320c, hsa-miR-320d, hsa-miR-330-3p, hsa-miR-370-3p, hsa-miR-423-5p, hsa-miR-4329, hsa-miR-4429, hsa-miR-452-3p,
hsa-miR-4770, hsa-miR-6088, hsa-miR-6866-3p, hsa-miR-7153-5p, hsa-miR-874-3p
